Organism: Rattus norvegicus
Source: Rat Genome Database disease ontology annotations
Evidence codes: ISO sequence orthology; ISS sequence or structural similarity

Genes annotated directly (20):
- Pnpt1 (polyribonucleotide nucleotidyltransferase 1): ISO from ClinVar PMID:17576681
- Kcna1 (potassium voltage-gated channel subfamily A member 1): ISO from ClinVar PMID:26467025
- Kif1a (kinesin family member 1A): ISO from ClinVar PMID:25741868
- Ttbk2 (tau tubulin kinase 2): ISO from ClinVar PMID:28492532
- Mfn2 (mitofusin 2): ISO from ClinVar PMID:25741868
- Hexa (hexosaminidase subunit alpha): ISO from ClinVar PMID:12108829
- Kcnj11 (potassium inwardly-rectifying channel, subfamily J, member 11): ISO from ClinVar PMID:25741868
- Polr3a (RNA polymerase III subunit A): ISO from ClinVar PMID:21855841
- Prkcg (protein kinase C, gamma): ISO from ClinVar PMID:25741868
- Scn8a (sodium voltage-gated channel alpha subunit 8): ISO from ClinVar PMID:25741868
- Syne1 (spectrin repeat containing nuclear envelope protein 1): ISO from ClinVar PMID:25741868
- Kcnc3 (potassium voltage-gated channel subfamily C member 3): ISO from ClinVar PMID:16501573
- Adcy5 (adenylate cyclase 5): ISO from ClinVar PMID:28492532
- Atp1a3 (ATPase Na+/K+ transporting subunit alpha 3): ISO from ClinVar PMID:28492532
- Scyl1 (SCY1 like pseudokinase 1): ISS from MouseDO
- Rnf170 (ring finger protein 170): ISS from MouseDO
- Eya1 (EYA transcriptional coactivator and phosphatase 1): ISO from ClinVar PMID:17576681
- Col4a2 (collagen type IV alpha 2 chain): ISO from ClinVar PMID:28492532
- L1cam (L1 cell adhesion molecule): ISO from ClinVar PMID:10797421
- Wfs1 (wolframin ER transmembrane glycoprotein): ISO from ClinVar PMID:19292454

Genes annotated directly: ISO from ClinVar (19):
- Spast (spastin)
- Usp9x (ubiquitin specific peptidase 9, X-linked)
- Cic (capicua transcriptional repressor)
- Ranbp2 (RAN binding protein 2)
- Abcd1 (ATP binding cassette subfamily D member 1)
- Camta1 (calmodulin binding transcription activator 1)
- Depdc5 (DEP domain containing 5, GATOR1 subcomplex subunit)
- Tor1a (torsin family 1, member A)
- mt-Nd6 (NADH dehydrogenase 6, mitochondrial)
- Clcn2 (chloride voltage-gated channel 2)
- Sptbn2 (spectrin, beta, non-erythrocytic 2)
- Slc6a3 (solute carrier family 6 member 3)
- Wasf1 (WASP family member 1)
- Gfpt1 (glutamine fructose-6-phosphate transaminase 1)
- Itm2b (integral membrane protein 2B)
- mt-Atp6 (ATP synthase 6, mitochondrial)
- Dhx30 (DExH-box helicase 30)
- Asxl3 (ASXL transcriptional regulator 3)
- Hmbs (hydroxymethylbilane synthase)

Further genes annotated to more specific terms (284):
Abca2, Adgrv1, Afg3l2, Agtr1a, Ahdc1, Alx4, Amer1, Ampd2, Ankfy1, Ano10, Apoa1, Apob, Aptx, Atad3a, Atcay, Atg4d, Atg5, Atg7, Atm, Atm<em1Kyo>, Atn1, Atp13a2, Atp1a2, Atp1b2, Atp2b3,
Atp5f1b, Atp8a2, Atxn1, Atxn10, Atxn2, Atxn3, Atxn7, Bak1, Bax, Bean1, Becn1, Bik, Braf, Brat1, Brf1, Brsk2, C1h19orf12, C8h11orf65, Ca8, Cacna1a, Cacna1g, Cacnb4, Camta2, Caprin1, Ccdc88c,
Cdh1, Cep104, Cep290, Cers1, Chd8, Chp1, Cit, Clcn7, Cln6, Cntn4, Coa7, Coq4, Coq8a, Ctnnb1, Ctsa, Cul4b, Cwf19l1, Cyp7b1, Dab1, Dars2, Dnajc19, Dnajc3, Dnmt1, Dock7, Dync1h1,
Dysf, Eef2, Eif2a, Elovl4, Elovl5, Ep300, Ercc4, Exosc5, Exosc8, Fa2h, Fat1, Fat2, Fgf14, Fitm2, Fmr1, Frmd4a, Frmd5, Fxn, Gabra4, Galc, Gba2, Gch1, Gdap2, Gjc2, Grid2,
Grm1, Hace1, Hars1, Hdac4, Hibch, Hlcs, Hmox1, Hpdl, Hspa5, Hspa8, Hyou1, Ifng, Ift140, Il2, Il6, Itpr1, Kcna1<Adms>, Kcna3, Kcnc1, Kcnd3, Kcnma1, Kcnn2, Kcnq2, Kcnt1, Kcnv2,
Kdm5b, Kif1c, Kif26b, Kif7, Kmt2a, Kmt2b, Kmt5b, Kpna4, L2hgdh, Letm1, Lrch2, Man2b1, Mapk8ip3, Mars2, Mboat7, Mecp2, Mks1, Mme, Mre11, Msh6, Msto1, mt-Co3, mt-Cytb, mt-Nd1, Mtcl1,
Mtpap, Mttp, Myt1l, Naglu, Naxd, Ndufv1, Nexmif, Nhsl2, Nid1, Nkx6-2, Nlrp3, Nop56, Npc1, Nptx1, Nqo1, Nubpl, Nus1, Opa1, P4hb, Palb2, Pax6, Pcna, Pde1b, Pdia3, Pdyn,
Pex10, Pex6, Phf8, Phka1, Piezo2, Pik3r5, Pitrm1, Pla2g6, Pld3, Pmm2, Pmpca, Pmpcb, Pnkp, Pnpla6, Polg, Polr3b, Ppp2r2b, Prdm16, Prdx3, Prx, Pum1, Pura, Pus7, Rab24, Rab3a,
Rfc1, Rfx3, Rnf216, Rnu12, Rnu6atac, Rpgrip1l, Rpl27a, Rtl9, Rtn4ip1, Rubcn, Ryr1, S100b, Sacs, Samd9, Samd9l, Sart3, Satb2, Scn2a, Scn4a, Sel1l, Sema4d, Sema6b, Septin11, Setx, Shank3,
Sil1, Skor2, Slc13a3, Slc18a2, Slc1a3, Slc25a46, Slc2a1, Slc52a3, Slc6a1, Slc9a1, Smyd3, Snx14, Sod1, Spen, Spg21, Sptan1, Stub1, Stxbp1, Surf1, Syne2, Syt14, Tango2, Tbc1d24, Tbp, Tcf20,
Tdp1, Tdp2, Tenm4, Tgfbr1, Tgm6, Th, Thap11, Thg1l, Tmem240, Tmem67, Tpp1, Trpc3, Trpv4, Ttpa, Tuba4a, Tubb3, Tubb4a, Twnk, Uba5, Unc13a, Vamp1, Vldlr, Vps13d, Vps39, Vps41,
Vwa3b, Wdr19, Wdr45, Wdr81, Wwox, Xrcc1, Zbtb18, Zfhx3, Zfp236

Disease: hereditary ataxia
A neurodegenerative disease that is characterized by slowly progressive incoordination of gait and often associated with poor coordination of hands, speech, and eye movements.
Identifier: DOID:0050951
Synonyms: hereditary ataxias
Parent terms: is a neurodegenerative disease; is a Ataxia
Child terms with annotated genes: cerebellar ataxia (251); spastic ataxia (58); X-linked hereditary ataxia (7); autosomal dominant sensory ataxia 1 (1); INTELLECTUAL DEVELOPMENTAL DISORDER WITH POOR GROWTH AND WITH OR WITHOUT SEIZURES OR ATAXIA (1); episodic ataxia (24)
